# Oleylethanolamide

Organism: Homo sapiens
Source: Harmonizome dataset CTD Gene-Chemical Interactions
Set type: chemical
Association: gene-chemical associations by manual literature curation
Measurement: association by literature curation

Genes (7):
ERBB2, MAP2K1, MAP2K2, MAPK1, MAPK3, PPARA, RAF1

Link: http://ctdbase.org/detail.go?type=chem&acc=C440229
